Organism: Homo sapiens
Source: ChEA3 tissue library, lymphatic
Content: genes co-expressed with the factor in samples of this tissue

Co-expressed genes (300):
ZNF644, PTAR1, ICE2, ZC3H11A, RBM27, PDS5A, MGA, CAND1, PCM1, SCAF11, PBRM1, DOP1A, MATR3, ZNF510, CLASP2, SMAD4, TASOR, PRP4K, PDS5B, CHD6, STAG1, STAG2, ANAPC1, RANBP2, PHIP,
PPP4R3B, XPO4, DCAF16, TPR, RIF1, ERBIN, POLR2M, BRWD1, KIAA1143, CEP85L, ZNF12, TRIP12, ARFGEF1, ALMS1, CHD1, CEP350, ATP11B, RICTOR, RNF169, KDM5A, NUFIP2, KIDINS220, RB1CC1, TOP2B, BCLAF1,
ZNF148, ZNF678, DHX9, USP34, SP1, TNKS2, ELF2, ICE1, MED13, CPLANE1, PPP6R3, CCNT2, WAPL, BIRC2, CHD9, RAD21, PHF20L1, NIPBL, SLF2, TNKS, PHF3, SF3B1, DCAF17, STAM2, SMC5,
SLAIN1, KMT5B, ESCO1, ZFR, SMARCAD1, KDM3B, GOPC, AHCTF1, ACAP2, NSD1, DHX15, VWA8, RABEP1, DDX6, NEU3, CARF, ZNF507, SENP6, TAF2, ZNF776, SCAF8, TOPBP1, STAU2, DYRK1A, UBE3A,
RUFY3, ANKIB1, FNTA, TMPO, RMND5A, PUM2, BRCA2, DMXL1, MIB1, PIBF1, CEP97, ZFP62, PAPOLA, SP4, MTREX, ARHGAP5, ITCH, UBR5, RFX3, TCF12, MKLN1, VIRMA, MARCHF7, MORC3, WDR33,
FRYL, ARID2, RP11-632K20.7, ZNF141, CEP135, MED23, SECISBP2L, INTS2, NCOA1, PCMTD1, DICER1, ACVR2B, EPC2, THUMPD1, HP1BP3, MBTD1, MTR, RALGAPA1, CMTR2, NUP205, KLHL24, ZBTB41, MTRFR, TBCK, FRS2,
VPS13B, RIMBP3C, ZNF623, SINHCAF, DIS3, BIRC6, KRR1, BTAF1, CNTRL, TUT4, CENPC, BAZ1B, ANKRD17, CHML, VPS13C, APPL1, PIK3C3, ZNF451, ZBTB11, H1-4, ITPR2, GPALPP1, PPIP5K2, VCPIP1, SLC25A36,
WDR48, ATF2, MEX3C, EPM2AIP1, ZBTB37, AKAP9, USP7, APC, MPHOSPH9, NUP153, PRPF40A, DOCK11, CCDC14, CNOT1, THOC2, SRBD1, EIF4B, RTTN, ZNF329, ZDHHC15, SCAI, ATRX, MAN1A2, ZBTB18, SUDS3,
ZZZ3, ZNF616, POLI, ZNF91, STK33, ZNF441, DDX17, PDE7A, MAPK8, GPSM2, BRD10, FOXN2, SON, GCNT4, UBR1, GTF2A1, ZNF253, TCF20, RB1, USP37, MED1, GRAP2, BPTF, CPSF2, SPG11,
TTC3, CD3G, ARL5A, MOB1B, MTHFD2L, LYST, XRCC5, ABCD3, VPS50, NUP50, ALG10B, DNAJC10, DPP8, FANCM, NUDT21, LY75, XRCC2, TMEM14EP, MBNL1, TBC1D32, CRNKL1, CHD8, PSIP1, ZNF654, AL356053.1,
MSH6, CEP128, TBC1D23, IREB2, ASH1L, JMJD1C, GPATCH2, TRIP11, ZNF493, MSL2, PDIK1L, MAN2A1, SRPK2, EPB41, ZBTB44, TRBV4-3, FBXW7, CSNK1G3, H1-3, ZNF737, ZNF407, RALGAPB, PXYLP1, CPSF6, TIGD1,
PAXIP1, KNTC1, OMA1, IKZF2, UBXN7, MSI2, CCDC7, CEP78, YOD1, LEMD3, SLC4A7, LIG3, TEX10, BLTP1, SENP1, PTP4A2, ATP7A, NAA30, XPO1, ZNF780B, RAG2, ABI2, PKN2, ZNF518B, ZNF594

Transcription factor: SP3 (Sp3 transcription factor)
